Organism: Canis lupus familiaris
Source: Gene Ontology annotations
Aspect: cellular component
Evidence codes: IEA electronic annotation

Genes annotated directly (1):
- NDC1 (NDC1 transmembrane nucleoporin): part of, IEA

GO term: nuclear pore transmembrane ring
A subcomplex of the nuclear pore complex (NPC) that spans the nuclear membrane and anchors the NPC to the nuclear envelope. In S. cerevisiae, the transmembrane ring is composed of Pom152p, Pom34p, and Ndc1p. In vertebrates, it is composed of Gp210, Ndc1, and Pom121. Components are arranged in 8-fold symmetrical 'spokes' around the central transport channel. A single 'spoke', can be isolated and is sometime referred to as the Ndc1 complex.
Identifier: GO:0070762
Synonyms: NDC1 complex; NDC1 subcomplex
Parent terms: is a nuclear protein-containing complex; part of nuclear pore
